Organism: Homo sapiens
Source: miEAA, miRBase Cluster precursor

microRNAs (2):
- hsa-mir-181b-2
- hsa-mir-181a-2

microRNA set: chr9 124692442 124693798
